Organism: Mus musculus
Source: Gene Ontology annotations
Aspect: biological process
Evidence codes: IBA biological aspect of ancestor; IEA electronic annotation; IMP mutant phenotype; ISO sequence orthology; ISS sequence or structural similarity

Genes annotated directly (4):
- Hmgcl (3-hydroxy-3-methylglutaryl-Coenzyme A lyase): involved in, ISS; IBA; ISO; IEA
- Hmgcll1 (3-hydroxymethyl-3-methylglutaryl-Coenzyme A lyase-like 1): involved in, ISS; IBA; IEA; ISO
- Hmgcs2 (3-hydroxy-3-methylglutaryl-Coenzyme A synthase 2): involved in, IEA; ISO
- Slc27a5 (solute carrier family 27 (fatty acid transporter), member 5): acts upstream of or within, IMP PMID:16618416

GO term: ketone body biosynthetic process
The chemical reactions and pathways resulting in the formation of ketone bodies, any one of the three substances: acetoacetate, D-3-hydroxybutyrate (beta-hydroxybutyrate) or acetone. Biosynthesis involves the formation of hydroxymethylglutaryl-CoA, which is cleaved to acetate and acetyl-CoA.
Identifier: GO:0046951
Synonyms: ketogenesis; ketone body anabolism; ketone body biosynthesis; ketone body formation; ketone body synthesis
Parent terms: is a small molecule biosynthetic process; is a fatty acid derivative biosynthetic process
